Structure: proximal pars anterior
Species: Danio rerio
Database: Alliance of Genome Resources curated wild-type expression
Description: Caudal portion of pars anterior of the adenohypophysis where somatotropes, thyrotropes and gonadotropes are localized.  The proximal pars anterior has functional homology to the mammalian pars tuberalis, secreting the same hormones.
Identifier: ZFA:0005581
Synonyms:  proximal pars distalis
Parent terms: is a anatomical entity; is a portion of tissue; part of pars anterior
Child terms with annotated genes: somatotropin secreting cell (1); follicle stimulating hormone secreting cell (3); luteinizing hormone secreting cell (5); thyroid stimulating hormone secreting cell (4)
Aspect: zebrafish anatomy

Genes expressed here (10):
- drd2b (dopamine receptor D2b): (Adult, RNA in situ) PMID:23295741
- kiss1ra (KISS1 receptor a): (Adult, immunohistochemistry) PMID:31471710
- fshb (follicle stimulating hormone subunit beta): (Larval:Day 4, RNA in situ) PMID:22116804; (Larval:Day 5, RNA in situ) PMID:22116804; 5 more
- drd2a (dopamine receptor D2a): (Adult, RNA in situ) PMID:23295741
- gh1 (growth hormone 1): (Larval:Protruding-mouth, RNA in situ) PMID:27027936; (Larval:Day 4, RNA in situ) PMID:22116804; 6 more
- tshba (thyroid stimulating hormone subunit beta a): (Larval:Protruding-mouth, RNA in situ) PMID:27027936; (Larval:Day 5, RNA in situ) PMID:12606280
- adcyap1a (adenylate cyclase activating polypeptide 1a): (Adult, immunohistochemistry) PMID:19235874
- drd2l (dopamine receptor D2 like): (Adult, RNA in situ) PMID:23295741
- cga (glycoprotein hormones, alpha polypeptide): (Larval:Protruding-mouth, RNA in situ) PMID:27027936
- lhb (luteinizing hormone subunit beta): (Adult, RNA in situ) PMID:22116804; (Adult, RNA in situ) PMID:31471710

Further genes annotated to more specific terms (3):
- dio2 (iodothyronine deiodinase 2)
- gper1 (G protein-coupled estrogen receptor 1)
- pgr (progesterone receptor)
